Transcription factor: DBX1 (developing brain homeobox 1)
Species: Homo sapiens
Database: ChEA3 tissue library, skin
Content: genes co-expressed with the factor in samples of this tissue

Co-expressed genes (300):
PCDH8, LRRC55, EPCIP, TRAPPC13P1, POU3F4, PRTG, GBX2, IGFBPL1, LPL, CTNND2, RFX4, POU3F2, HNRNPUP1, DCC, ILDR2, SOX1, LRRC4B, SEMA5B, RP11-72M10.7, NES, IGDCC3, CYP26A1, CRB2, TOX3, MLC1,
CPNE4, OR5AK4P, FREM1, CNTFR, SORBS2, GAP43, COL2A1, TMEM200C, SPSB4, TTYH1, ST8SIA2, KLHDC8A, POU3F3, HMGN2P6, SOX3, DPYSL5, PCDHGA3, RP11-216N14.5, EFCC1, PEG10, BTBD17, PTPRN2, PTPRD, HMGN2P15, SNX18P13,
OR5AK2, CRABP1, KCNQ2, TAAR3P, SMOC1, PTPRZ1, PREX1, TMEM151B, APC2, PLCH1, NKAIN4, DPYSL4, RP1-161N10.1, CELF3, WSCD1, CTC-398G3.6, FGFBP3, GREB1L, FIGNL2, NXPH1, MACROH2A2, NEUROG3, EN2, GXYLT1P3, TMEM121B,
NEUROG2, FOLH1, BRSK2, RGMA, ZIC1, CRMP1, SCRT1, ST6GALNAC5, CNN2P2, SLC8A3, DTX4, SOX21, NCAN, TUBA1A, MEX3A, MARCKSL1, NEFM, CTXN1, RGS8, LY6H, MSI1, CNPY1, UBE2SP1, RP11-364B14.3, CACNG7,
CACNG4, EFNA2, MMD2, SOX11, KCNH8, KCNC1, RHBDL3, NEFL, CCDC177, ADGRL2, PCDH15, RP11-56P9.5, CRISPLD1, PCDH19, ZNF423, FXYD6, APLP1, MTTP, NXF4, SNX18P8, SEPTIN3, LRIG1, TUBB2B, PTN, PAX5,
STMN3, LGI2, MAPK10, NRGN, NLGN3, TENM3, CKB, PNMA2, SHISA3, BASP1P1, GREB1, NECAB2, TAGLN3, SHD, CCDC182, FABP7, MDK, GRM3, CENPV, OLFM3, KLHL14, OTP, B4GALNT4, GSX1, TMEM132B,
TMSB15A, TRIM24, RPRML, OR5AO1P, NRP2, BAALC, LRRTM3, PRDM12, PATZ1, HMGN2P3, RTP5, NXPH2, ILF3, FZD3, SHC3, CBX2, SNRPGP2, SOX8, LYPD1, PSPC1, TSPAN11, PPM1E, MYH10, RP11-72M10.8, ALKAL2,
CNIH2, GALP, MAGI1, SPRY2, SNAI1P1, LMNB1, SLC35F1, ABTB2, ASCL1, SALL2, MYO5BP1, PIP5K1B, SALL1, SFPQ, DCHS1, HS6ST1, CALB1, CDH20, DCAF12L2, TEAD2, ZBTB12, SIPA1L2, CT47A7, SOX2, RP11-96L14.8,
TMEM178A, KCNF1, EFNB2, BCL9, PODXL2, CCDC70, CDO1, EN1, TTBK1, SMO, MSI2, DOT1L, FAM171A2, NASP, PRR36, LRRN1, CKS1BP3, PBX2, NELL2, ABAT, HOXA2, CPLX2, MGAT3, ISYNA1, KIF1B,
PSD, COTL1, PLPPR3, ZNF48, BSN, AKAP1, ELFN1, RCOR2, PROM1, SNX18P26, RP11-434H6.2, EFNB3, EWSR1, MAGEL2, TSPAN18, CSPG5, HIC2, CADM4, ENTR1P2, NKAIN1, FAM181A, MN1, LRRC4, CYTH2, VANGL2,
TCF3, CCNJ, GNRHR2P1, RP11-424C20.2, FYN, RP11-403B2.10, KLHL25, IGF2BP1, LLGL1, LRRN3, APBA2, RPE65, CNTN6, RP11-344E13.1, PVALB, OLIG1, SMARCD1, CAMKV, SMARCB1, GNG4, RP11-341A11.3, CDH2, EZH2, ANKRD63, FAM222A,
STOX2, PHF21B, OR4A16, ADGRF5P2, MTCL3, SMARCA4, ZSCAN1, NRCAM, DIO3, MANEAL, MVB12B, TUBB2A, TIMELESS, ARVCF, GDF1, SEC14L1, CHAMP1, RP11-1081M5.3, SDK2, UBE2E3, CCDC184, FAM131B, PLCG1, FUS, CPXM1
